# Immunodeficiency with hyper IgM type 1

Organism: Homo sapiens
Source: Enrichr library Rare Diseases AutoRIF Gene Lists
Set type: genes associated with a disease
Resource: https://amp.pharm.mssm.edu/geneshot/

Genes (64):
CD27, IL10, REL, TNFRSF9, CRP, CD19, IKBKG, EDA, CCNO, APOBEC1, FLT3, TNFRSF4, CD86, STAT3, CD70, LTBR, APCS, IRAK2, FASLG, SRI, CD80, FOXP3, MEN1, NES, IL6,
BTK, FAS, ICOS, HLA-DRB1, CD5, IL21R, SH2D1A, CD2, CD4, TLR7, NGF, AICDA, PSMG2, BCR, C2, TNFSF8, IL2, HLA-B, CD34, IL2RA, ATM, C3, TNFRSF13B, RET, ADM,
CD40, RPE, C6, CD69, ARC, HLA-A, SCT, IRAK4, KIT, IKBKB, CD40LG, TNF, ERG, TNFSF4
